cranial vasculature
Danio rerio, Alliance of Genome Resources curated wild-type expression

Is an interconnected tubular multi-tissue structure that contains fluid that is actively transported around the head.

Identifier: ZFA:0001267
Synonyms: head vasculature
Parent terms: is a vasculature; part of head
Child terms with annotated genes: brain vasculature (39); pharyngeal vasculature (49); cranial blood vessel (89)
Aspect: zebrafish anatomy

Genes expressed here (59):
- fabp4a (fatty acid binding protein 4a): (Pharyngula:Prim-25, RNA in situ) PMID:17480210; (Hatching:Long-pec, RNA in situ) PMID:17480210
- tek (TEK tyrosine kinase, endothelial): (Pharyngula:Prim-5, RNA in situ) PMID:9603430
- wu:fd56d05 (wu:fd56d05): (Pharyngula:Prim-5, RNA in situ) PMID:19308258
- calcrla (calcitonin receptor like receptor a): (Pharyngula:Prim-5, RNA in situ) PMID:18326814
- ptprb (protein tyrosine phosphatase receptor type b): (Hatching:Long-pec, RNA in situ) PMID:23251467; (Pharyngula:Prim-5, RNA in situ) PMID:23251467; 1 more
- cxcr4a (C-X-C motif chemokine receptor 4a): (Pharyngula:Prim-25, RNA in situ) PMID:21389051; (Pharyngula:Prim-5, RNA in situ) PMID:19797767
- ackr5 (atypical chemokine receptor 5): (Hatching:Long-pec, RNA in situ) PMID:15802528
- kdrl (kinase insert domain receptor like): (Pharyngula:Prim-25, RNA in situ) PMID:9053314; (Hatching:Long-pec, RNA in situ) PMID:17306248; 4 more
- thsd1 (thrombospondin, type I, domain containing 1): (Pharyngula:Prim-5, RNA in situ) PMID:26822228
- hey2 (hes related family bHLH transcription factor with YRPW motif 2): (Pharyngula:Prim-25, RNA in situ) PMID:25969392
- antxr1c (ANTXR cell adhesion molecule 1c): (Pharyngula:Prim-5, RNA in situ) PMID:19308258
- igfbp7 (insulin like growth factor binding protein 7): (Pharyngula:Prim-5, RNA in situ) PMID:19542015
- si:dkeyp-97a10.2 (si:dkeyp-97a10.2): (Pharyngula:Prim-5, RNA in situ) PMID:19308258
- stab2 (stabilin 2): (Pharyngula:Prim-25, RNA in situ) PMID:19504456; (Hatching:Long-pec, RNA in situ) PMID:19504456; 1 more
- kdr (kinase insert domain receptor (a type III receptor tyrosine kinase)): (Pharyngula:Prim-25, RNA in situ) PMID:31433980
- clec14a (C-type lectin domain containing 14A): (Hatching:Long-pec, RNA in situ) PMID:15802528
- tmem88a (transmembrane protein 88 a): (Pharyngula:Prim-5, RNA in situ) PMID:23903195
- erg (ETS transcription factor ERG): (Pharyngula:Prim-15, RNA in situ) PMID:19027849
- hapln1b (hyaluronan and proteoglycan link protein 1b): (Pharyngula:Prim-5, RNA in situ) PMID:19308258
- ponzr1 (plac8 onzin related protein 1): (Pharyngula:Prim-5, RNA in situ) PMID:17530925
- grna (granulin a): (Hatching:Long-pec, RNA in situ) PMID:16277664
- arhgef7b (Rho guanine nucleotide exchange factor 7b): (Pharyngula:Prim-15, RNA in situ) PMID:17573532
- sox7 (SRY-box transcription factor 7): (Pharyngula:Prim-5, RNA in situ) PMID:18032732; (Pharyngula:Prim-5, RNA in situ) PMID:18377889; 1 more
- sh3gl3b (SH3-domain GRB2-like 3b): (Pharyngula:Prim-5, RNA in situ) PMID:19308258
- flt4 (fms related receptor tyrosine kinase 4): (Pharyngula:Prim-25, RNA in situ) PMID:31433980
- arnt2 (aryl hydrocarbon receptor nuclear translocator 2): (Pharyngula:Prim-25, RNA in situ) PMID:12151636; (Hatching:Long-pec, RNA in situ) PMID:12151636
- kank3 (KN motif and ankyrin repeat domains 3): (Pharyngula:Prim-5, RNA in situ) PMID:22387208
- hspa12b (heat shock protein family A (Hsp70) member 12B): (Pharyngula:Prim-25, RNA in situ) PMID:16968741
- yrk (Yes-related kinase): (Pharyngula:Prim-5, RNA in situ) PMID:19504456; (Pharyngula:Prim-5, RNA in situ) PMID:19308258
- arhgap29a (Rho GTPase activating protein 29a): (Pharyngula:Prim-5, RNA in situ) PMID:19308258
- crbn (cereblon): (Hatching:Long-pec, RNA in situ) PMID:20223979; (Hatching:Long-pec, RNA in situ) PMID:31055217
- mef2cb (myocyte enhancer factor 2cb): (Pharyngula:Prim-5, RNA in situ) PMID:22750409
- dll4 (delta like canonical Notch ligand 4): (Pharyngula:Prim-25, RNA in situ) PMID:25969392
- edn1 (endothelin 1): (Pharyngula:Prim-25, RNA in situ) PMID:21389051
- enpp2 (ectonucleotide pyrophosphatase/phosphodiesterase 2): (Pharyngula:Prim-25, RNA in situ) PMID:22821873
- ednraa (endothelin receptor type Aa): (Pharyngula:Prim-15, RNA in situ) PMID:17166927
- alpl (alkaline phosphatase, biomineralization associated): (Larval:Protruding-mouth, expression assay) PMID:18426981
- cyp1a (cytochrome P450, family 1, subfamily A): (Larval:Day 5, RNA in situ) PMID:12151636; (Pharyngula:Prim-25, RNA in situ) PMID:12151636
- gja5a (gap junction protein, alpha 5a): (Larval:Protruding-mouth, RNA in situ) PMID:14704230; (Larval:Day 5, RNA in situ) PMID:14704230; 2 more
- wu:fc25e04 (wu:fc25e04): (Pharyngula:Prim-5, RNA in situ) PMID:19308258
- fgd5a (FYVE, RhoGEF and PH domain containing 5a): (Pharyngula:Prim-5, RNA in situ) PMID:19308258
- cdh5 (cadherin 5): (Pharyngula:Prim-25, RNA in situ) PMID:25969392; (Hatching:Long-pec, immunohistochemistry) PMID:29744287; 2 more
- esama (endothelial cell adhesion molecule a): (Pharyngula:Prim-5, RNA in situ) PMID:19504456
- hapln3 (hyaluronan and proteoglycan link protein 3): (Hatching:Long-pec, RNA in situ) PMID:23293587
- mfap2 (microfibril associated protein 2): (Pharyngula:Prim-15, RNA in situ) PMID:16469878
- etsrp (ETS1-related protein): (Hatching:Pec-fin, RNA in situ) PMID:16336046; (Hatching:Long-pec, RNA in situ) PMID:16336046; 2 more
- klf2a (KLF transcription factor 2a): (Pharyngula:Prim-25, RNA in situ) PMID:21389051
- tie1 (tyrosine kinase with immunoglobulin-like and EGF-like domains 1): (Pharyngula:Prim-15, RNA in situ) PMID:18462713; (Pharyngula:Prim-5, RNA in situ) PMID:11500985; 2 more
- sox18 (SRY-box transcription factor 18): (Pharyngula:Prim-5, RNA in situ) PMID:18032732; (Pharyngula:Prim-5, RNA in situ) PMID:18377889; 1 more
- nr2f1a (nuclear receptor subfamily 2, group F, member 1a): (Pharyngula:Prim-15, RNA in situ) PMID:25157918
- efnb2a (ephrin B2a): (Pharyngula:Prim-25, RNA in situ) PMID:25969392
- fli1 (Fli-1 proto-oncogene, ETS transcription factor): (Pharyngula:Prim-5, RNA in situ) PMID:15944192; (Pharyngula:Prim-5, RNA in situ) PMID:16336046; 1 more
- tjp1a (tight junction protein 1a): (Larval:Protruding-mouth, immunohistochemistry) PMID:18980955
- acvrl1 (activin A receptor like type 1): (Pharyngula:Prim-25, RNA in situ) PMID:25969392; (Pharyngula:Prim-25, RNA in situ) PMID:21389051
- fmnl3 (formin like 3): (Pharyngula:Prim-5, RNA in situ) PMID:22275430
- slc2a1a (solute carrier family 2 member 1a): (Larval:Protruding-mouth, immunohistochemistry) PMID:18980955
- dusp5 (dual specificity phosphatase 5): (Pharyngula:Prim-5, RNA in situ) PMID:15802528; (Pharyngula:Prim-25, RNA in situ) PMID:15827125
- emilin2b (elastin microfibril interfacer 2b): (Pharyngula:Prim-15, RNA in situ) PMID:18095348; (Pharyngula:Prim-5, RNA in situ) PMID:18095348; 1 more
- mmrn2a (multimerin 2a): (Hatching:Long-pec, RNA in situ) PMID:18095348

Further genes annotated to more specific terms (107):
pglyrp2, dab2, kmt2a, tcf21, abcb4, gfap, she, stab1, cald1b, cav1, vegfaa, twist2, tal1, rbp4, sulf2b, smad1, rprmb, fgfr3, iqgap1, slc34a2aas, desma, slco1c1, ccl33.2, hlx1, rgs5a,
naa35, plvapa, foxc1a, nkx2-5, crip2, cnn2, aplnra, gmnc, dkk3b, plvapb, sod2, foxj1a, eng, stat4, lmx1bb, st3gal4, rprma, lgals2a, pglyrp6, ptgs1, slc16a2, cldn5b, ntn4, col18a1a, sulf1,
tpm4a, myl9a, foxl2a, enkur, limk2, st3gal2, aqp1a.1, adamts13, pdgfra, col15a1b, ccdc3b, vegfba, tagln2, mir126a, itga4, cd248b, igfbp2a, grk5, pdlim3a, foxj1b, limk1a, mt2, lgals2b, foxl2b, col4a2,
trpm3, elmo1, cspg4, bmper, col4a1, pdlim2, sod3b, sod1, acta2, twist1b, elmo2, nrp2b, pdgfrb, myod1, hmga2, mrc1a, mcamb, flt1, thrab, rprml, clul1, sulf2a, cldn5a, pglyrp5, twist1a,
stat1b, icam3, clu, iqgap2, desmb, nrp1b, casp21
